Toxicity of botulinum toxin type F (BoNT/F)
Homo sapiens, miEAA, miRPathDB Reactome mature

microRNAs (1):
hsa-miR-4663
